Organism: Homo sapiens
Source: miEAA, NPInter mature

microRNAs (8):
- hsa-miR-424-5p
- hsa-miR-15b-5p
- hsa-miR-503-3p
- hsa-miR-4644
- hsa-miR-378c
- hsa-miR-497-3p
- hsa-miR-195-3p
- hsa-miR-16-1-3p

microRNA set: RP1-225E12.2
